# phosphoglucomutase activity

Organism: Candida albicans SC5314
Source: Gene Ontology annotations
Aspect: molecular function
Evidence codes: IBA biological aspect of ancestor

Catalysis of the reaction: alpha-D-glucose 1-phosphate = alpha-D-glucose 6-phosphate.

Genes annotated directly (1):
- PGM2 (phosphoglucomutase): enables, IBA

Identifier: GO:0004614
Parent terms: is a intramolecular phosphotransferase activity
